# pharyngeal pouch 4

Organism: Danio rerio
Source: ZFIN single-gene phenotypes, by affected structure or process
Aspect: zebrafish anatomy

Genes whose perturbation gives this phenotype (2):
- chd7 (chromodomain helicase DNA binding protein 7): (decreased amount) AB + MO2-chd7 ZDB-PUB-180122-2; (decreased amount) chd7<ck004a/ck004a> ZDB-PUB-180122-2
- pknox1.2 (pbx/knotted 1 homeobox 1.2): (aplastic) WT + MO1-pknox1.2 ZDB-PUB-100504-7; (aplastic) ia1Tg + MO1-pknox1.2 ZDB-PUB-100504-7

Identifier: ZFA:0001134
Synonyms: pharyngeal pouches 4
Parent terms: is a pharyngeal pouches 2-6
